Organism: Homo sapiens
Source: Rat Genome Database disease ontology annotations
Evidence codes: IAGP association of genotype and phenotype

Genes annotated directly (1):
- IGLL1 (immunoglobulin lambda like polypeptide 1): IAGP from OMIM; IAGP from ClinVar PMID:17576681; IAGP from ClinVar PMID:25502423; 2 more

Disease: agammaglobulinemia 2
An agammaglobulinemia that has material basis in homozygous or compound heterozygous mutation in the immunoglobulin lambda-like-1 gene (IGLL1) on chromosome 22q11.
Identifier: DOID:0081135
Synonyms: Agammaglobulinemia 2, Autosomal Recessive; AGAMMAGLOBULINEMIA, AUTOSOMAL RECESSIVE, DUE TO IGLL1 DEFECT; AGM2
Parent terms: is a autosomal recessive disease; is a agammaglobulinemia
